Gene list: PMC9949195-media-2.xlsx-5 MR Analysis Bonferroni 5-Supplementary Table 5 Mendelian Randomisation MR Causal Inference Results Between The Analysed Proteins And UK Biobank Phenotypes NR3C2
Species: Homo sapiens
Database: Enrichr library Rummagene transcription factors
Study: PMC9949195
Set type: gene sets mined from supplementary tables of open-access papers
Resource: https://rummagene.com/

Genes (29):
- ADAM15 (ADAM metallopeptidase domain 15)
- ASGR1 (asialoglycoprotein receptor 1)
- CD200 (CD200 molecule)
- CD300LF (CD300 molecule like family member f)
- CD302 (CD302 molecule)
- CD33 (CD33 molecule)
- CDH15 (cadherin 15)
- CLEC1B (C-type lectin domain family 1 member B)
- CTSC (cathepsin C)
- CTSS (cathepsin S)
- DPEP1 (dipeptidase 1)
- FUT8 (fucosyltransferase 8)
- GDNF (glial cell derived neurotrophic factor)
- GGT5 (gamma-glutamyltransferase 5)
- GSTP1 (glutathione S-transferase pi 1)
- ISLR2 (immunoglobulin superfamily containing leucine rich repeat 2)
- KLB (klotho beta)
- LAYN (layilin)
- LEPR (leptin receptor)
- NCAN (neurocan)
- PVR (PVR cell adhesion molecule)
- RSPO1 (R-spondin 1)
- SCARF2 (scavenger receptor class F member 2)
- SFRP1 (secreted frizzled related protein 1)
- SIGLEC6 (sialic acid binding Ig like lectin 6)
- SMOC1 (SPARC related modular calcium binding 1)
- SMOC2 (SPARC related modular calcium binding 2)
- TNFRSF13C (TNF receptor superfamily member 13C)
- TPPP3 (tubulin polymerization promoting protein family member 3)
